Organism: Mus musculus
Source: miEAA, GO Annotations indirect mature

microRNAs (1):
mmu-miR-340-5p

microRNA set: carboxylic acid metabolic process (GO:0019752)
